# MHC class I receptor activity

Organism: Homo sapiens
Source: miEAA, miRPathDB GO Molecular function mature

microRNAs (1):
- hsa-miR-1252-3p
